combined oxidative phosphorylation deficiency 31
Xenopus laevis, Alliance of Genome Resources disease annotations

A combined oxidative phosphorylation deficiency characterized by global developmental delay, severe hypotonia, and left ventricular non-compaction that has material basis in homozygous or compound heterozygous mutation in the MIPEP gene on chromosome 13q12.12.

Identifier: DOID:0111488
Synonyms: COXPD31; lethal left ventricular non-compaction-seizures-hypotonia-cataract-developmental delay syndrome; MIPEP-related condition
Parent terms: is a autosomal recessive disease; is a combined oxidative phosphorylation deficiency
Evidence codes: IEA electronic annotation

Associated genes (2):
- mipep.S (mitochondrial intermediate peptidase S homeolog): implicated via orthology, IEA based on MIPEP (Hsa)
- mipep.L (mitochondrial intermediate peptidase L homeolog): implicated via orthology, IEA based on MIPEP (Hsa)
